IMP salvage
Schizosaccharomyces pombe, Gene Ontology annotations

Any process which produces inosine monophosphate from derivatives of it, without de novo synthesis.

Identifier: GO:0032264
Parent terms: is a IMP biosynthetic process; is a purine ribonucleotide salvage
Aspect: biological process
Evidence codes: EXP inferred from experiment; IBA biological aspect of ancestor; IEA electronic annotation

Genes annotated directly (2):
- ada1 (adenosine deaminase Ada1): involved in, IEA
- hpt1 (xanthine phosphoribosyltransferase): involved in, EXP PMID:5123876; IBA
